GO term: negative regulation of RNA export from nucleus
Species: Rattus norvegicus
Database: Gene Ontology annotations
Description: Any process that stops, prevents, or reduces the frequency, rate or extent of the directed movement of RNA from the nucleus into the cytoplasm.
Identifier: GO:0046832
Synonyms: down regulation of RNA export from nucleus; down-regulation of RNA export from nucleus; downregulation of RNA export from nucleus; negative regulation of RNA export from cell nucleus; negative regulation of RNA export out of nucleus; negative regulation of RNA transport from nucleus to cytoplasm
Parent terms: is a negative regulation of nucleobase-containing compound transport; is a negative regulation of nucleocytoplasmic transport; is a regulation of RNA export from nucleus
Regulates: negatively regulates RNA export from nucleus
Aspect: biological process
Evidence codes: ISO sequence orthology; ISS sequence or structural similarity

Genes annotated directly (3):
- Ddx39a (DExD-box helicase 39A): involved in, ISO
- Nup153 (nucleoporin 153): involved in, ISS; ISO
- Tpr (translocated promoter region, nuclear basket protein): involved in, ISS; ISO
